toll-like receptor TLR1:TLR2 signaling pathway (GO:0038123)
Homo sapiens, miEAA, GO Annotations indirect mature

microRNAs (49):
hsa-miR-1224-3p, hsa-miR-1226-5p, hsa-miR-1250-3p, hsa-miR-125a-3p, hsa-miR-3126-5p, hsa-miR-3155a, hsa-miR-3155b, hsa-miR-3190-5p, hsa-miR-335-5p, hsa-miR-338-3p, hsa-miR-340-3p, hsa-miR-3663-5p, hsa-miR-3934-5p, hsa-miR-4435, hsa-miR-4446-5p, hsa-miR-4454, hsa-miR-4510, hsa-miR-4684-5p, hsa-miR-484, hsa-miR-495-3p, hsa-miR-548ac, hsa-miR-548ae-3p, hsa-miR-548ah-3p, hsa-miR-548aj-3p, hsa-miR-548am-3p,
hsa-miR-548aq-3p, hsa-miR-548bb-3p, hsa-miR-548d-3p, hsa-miR-548h-3p, hsa-miR-548j-3p, hsa-miR-548x-3p, hsa-miR-548z, hsa-miR-5587-5p, hsa-miR-5688, hsa-miR-6127, hsa-miR-6129, hsa-miR-6130, hsa-miR-6131, hsa-miR-6133, hsa-miR-6734-5p, hsa-miR-6771-3p, hsa-miR-6801-5p, hsa-miR-6827-3p, hsa-miR-6834-5p, hsa-miR-6843-3p, hsa-miR-6848-3p, hsa-miR-6849-3p, hsa-miR-6875-5p, hsa-miR-764
